# NB10

Organism: Homo sapiens
Source: Harmonizome dataset DepMap CRISPR Gene Dependency
Set type: cell line
Association: gene-cell line associations by sensitivity of cell line to gene knockdown
Measurement: relative cell proliferation

Genes (2185):
FMN2, CYRIA, KRTAP10-5, LBR, ATP6V1G3, ZP4, LEFTY2, DISP1, TBX20, SYT14, DISC1, ARSD, OPN3, MAP1LC3C, SCCPDH, PSEN2, ZNF544, GALNT8, LMO1, TSPAN32, F13B, ETNK2, G0S2, PTPN14, BIN3,
TCF4, MAT2B, MYBPH, CHRNB4, RHOU, LGR6, HMGB2, FCAR, ATAD3C, TRIM52, PRRT3, KIR2DL3, EBF3, GNG4, NFASC, SLC45A3, GARIN4, CNST, PHLDB1, NTPCR, OPRL1, H2BW2, C1orf115, THAP4, DCDC2,
ARL8A, ERC1, PHOX2B, EPHX1, KAT6B, MGAT4B, GRIN2C, ANKRD2, LAMB3, ZNF672, PROX1, RHD, PWWP3A, SLC25A14, FGF8, NAA60, SMARCD3, ATE1, PRSS55, PP2D1, AMN, TMEM170A, TMEM120B, KISS1R, TYMP,
UNCX, EDEM3, PTDSS2, C1QTNF8, TEX22, MYT1, CLIC3, EBLN1, ACKR3, NECTIN1, FAM163B, PCNX2, HLX, KLHL30, GADD45G, LRRN2, TRPV3, CHCHD6, ADAMTS17, STMND1, ENO2, RNPEP, ECH1, E2F5, TARBP1,
MEIS2, NIBAN1, TMEM273, ANKMY1, HAND2, H2AC1, ARFGAP1, ZNF10, TTC9B, ENOX2, CBY3, LIMCH1, MTAP, TFAP2B, PGAM2, CYP2A7, ATP13A4, PLCH2, DIP2A, CELSR1, PLEKHA6, TMEM175, KDM5B, PRSS21, CPSF4L,
HSD17B8, CELA2A, INSYN2B, SLC39A11, TECTA, DRC8, TH, TRMT9B, TMC8, STK10, HRH1, GMNC, ADPRHL1, MTHFR, SLIT3, TCF15, ZBTB18, TOP2B, FBXL19, NEU4, TLX2, CSRP1, ARHGAP39, TNFRSF14, SPATC1L,
USP2, CFHR2, SLC67A1, TNNI1, ALCAM, SIGIRR, GBX1, TNNI2, MAPKAPK2, LYST, KRTAP10-10, FBXO8, RNF44, CHRNA3, ESRRG, RAB29, NOS3, CST1, TMEM63A, NPL, MAN2A2, MIER2, GPR25, SIPA1L3, GAL3ST2,
GUSB, FES, GATA2, LCN12, CD300C, TRIM50, CRYAA, SATB2, SLC35G5, SMAD6, TPSAB1, RTL1, GTF2IRD1, TSPAN9, NFIB, PLXNA2, LTC4S, JARID2, HIPK4, NKX2-5, NAALADL2, IRF6, TUBAL3, SPATA45, MAP9,
FAM43A, ASCL1, ACE, PALM, MCF2L, TRMT1L, GZMM, FREM1, CST4, HDAC2, FBP2, HACL1, ZNF628, ACER1, DENND1B, PGPEP1L, XKR6, B3GNT7, SLC16A14, RNF208, RBMS3, C6orf118, TMEM68, WWC1, ZC3H14,
GALNT7, CES1, SPINK1, APPL2, TPSD1, IFNA16, MAP10, AFF4, SCLY, RAP2B, FAM174B, C1orf53, COL6A1, SRPK1, BEND4, PRAG1, UNK, ADORA1, MAP3K21, PYCR2, ZNF692, CALHM3, NLRP10, CCDC183, SULT1A2,
HEXIM2, NUDT19, BAHD1, SV2B, NIPAL4, UNC93A, PIM1, ITGB1BP1, PKP3, IL17C, ZFYVE21, GRM7, MAP2K6, GPT, GATAD2B, ST3GAL2, SLITRK5, USP42, LMOD1, CDRT15, NUDT1, TGFB2, RERE, ISL1, PLK3,
GDF6, HLA-DQB1, RPH3AL, GNA12, RBFOX2, RFNG, ZBTB42, PCDHB7, B3GNT8, NUAK2, DECR2, BTRC, SAFB2, CMC4, ENAH, TPP2, IL40, DEFB132, CREB5, APOBEC4, PLA2G2E, RLIM, ANGEL2, ZNF608, FAM241B,
GALNT9, PRDM4, TMEM86B, ARRDC1, ALDH7A1, TBC1D22A, RGS11, MAN2B2, ZNF777, DLK1, UBR1, PIEZO1, PHLDA3, SFXN2, PLCD4, LRRN1, ANO7, PCDHB16, IGFN1, BLVRB, EPHA8, MICB, CYP2W1, PHOX2A, ZNF320,
CBX3, SLC35D3, CERK, AFMID, STK25, PPIF, PTPRH, CD7, SAMD10, INSL5, SLC35F3, SSC5D, SIPA1L2, CYP2A6, KIF17, SDCCAG8, GPR37L1, SHC2, FYN, PPP6R1, RAB24, NCF2, HAND1, ANO9, PPP1R12C,
ANOS1, MCRIP1, ADH1B, LMTK1, SPMAP2, ODF2, HMBOX1, ABCA7, SMAD9, OPN1LW, DLGAP2, NLRP5, MIF4GD, DUS1L, SNED1, HSPB7, RAB38, GALNT10, MTSS2, PLEKHO2, ZNF79, ENHO, SKI, PTGDS, EPS8L2,
CYP11B2, ABCA2, B9D2, GRAMD1B, GPSM1, LAPTM5, CDHR5, ACAP3, SELENOO, SAP30, NTRK3, PKP1, IQSEC1, IVD, PRR18, CCDC167, PHLDA2, NLRP3, RGS7, LTBR, SLC16A9, ADCY1, DMRT1, IFT80, CADM1,
ITGB2, SMTNL2, HIC2, ASPG, SOBP, EEIG1, FAM89A, HRG, DPF1, GOLGA3, CHD7, RNF223, PRIMPOL, GNG7, TESC, MEOX1, FAM234A, SERPINB9, PRELP, ZC3H7B, MKRN2OS, DBNDD1, RIDA, SYBU, IFITM5,
SLC16A6, PLBD2, CAMK1, C6orf120, MROH6, GALM, ZNF706, PDIA4, CAV3, CC2D1A, ITPRIPL2, PLA2G4A, EHMT1, DOK3, HAPLN3, LOC105375355, AP2A2, WDFY4, GRIN1, ABTB1, ZNF524, POLK, HAGHL, UBE2D4, IGSF9B,
TSNARE1, CAPN15, EPHA2, COL20A1, TGM6, C1orf35, FOXH1, CCNG1, GPRC5A, MLC1, DDX60, ATP6V1C2, LRMDA, MED13, ZNF367, RAB3D, AGPAT2, TRIM47, C12orf71, ABLIM2, HDGFL1, ZFPM2, PIAS4, ADO, NAV1,
VPS9D1, PCGF3, ISL2, ZFPM1, SIRPB1, TRAF5, GABARAP, TMEM190, RNF224, CACNA1B, RPH3A, GLIS3, KLRC2, SYNGR3, ESPNL, NR2F6, HOGA1, UNC5A, EFNA2, HBQ1, PARK7, RGS19, CELA3A, MMP14, FRMD1,
RAB20, PDE6G, ZNF503, C22orf15, GPR50, TRIM3, RNF214, LHX9, TRIM17, ALDH1A3, PER1, S100B, MIXL1, IBSP, ZNF8, AEBP2, OPTN, TMEM238, CBR4, PTGES2, CHL1, SCNN1D, FAT4, ZNF784, TNFRSF10A,
D2HGDH, MUC4, NRROS, COL18A1, TSPAN17, TTC34, ATP11A, WFIKKN2, RBL1, AHNAK2, GFPT2, GLP1R, FXYD2, ZSCAN5A, ARHGEF10L, IFFO1, FOXJ1, MYCN, GPER1, JCAD, AFAP1, B3GLCT, C21orf58, SDF4, DNAJC1,
TEX9, COX7A1, HOXD3, SLC39A4, MBD3, TMUB1, PSCA, CFHR3, RANGRF, ADAMTSL5, SNCG, EPHX2, PCGF1, SNAI3, MRGPRE, IL32, HTR2A, PCSK1N, SERPINB3, NEK2, SPATS1, FSTL1, TP53I3, RPS6KC1, CFH,
R3HDM1, SAMD7, ZNF497, GALNTL6, LAIR2, NCMAP, SECTM1, LCN15, NAT14, ZNF410, RIMBP2, CDK13, GAS6, SORBS3, ZACN, FLG, FOXN3, UQCC4, ZMYND11, CAND2, CDC34, PGAP6, FOXI2, C11orf87, MTA1,
CTAG2, CLIP2, TP53I11, SLC35E2B, LRRC56, ZNF496, PDLIM2, GPR137B, RESP18, PASK, FBXL16, APPBP2, LRRC24, DNAJB8, UIMC1, CDK10, CYP1A2, KCTD7, ITGB4, LAX1, RASSF7, FAM209B, TAPBPL, MAFG, THBS4,
TMEM255B, ZFP36, CHAD, TCF24, TOR4A, FBXO27, KCNU1, BTD, MSI2, KYAT1, PROZ, TENT5A, AHRR, MLNR, SCUBE1, LYPLA1, C5orf47, ZBTB45, KIF26B, TMCC1, CLSTN1, GIPC3, NR2C2, PLSCR5, ENG,
ZFP28, CEACAM3, GPR142, LATS1, FAHD1, MXRA8, SLC52A2, ASB18, FCSK, CCNO, RHBDL1, IQCF3, POPDC1, SOFU1, TCEAL3, XPNPEP2, RNF166, SPRN, MAD1L1, PUSL1, CTSE, CACNG8, SORCS1, SLC25A29, AANAT,
CHD3, GATA3, LPA, CNNM2, ACKR4, RCC2, FBXL17, FCRL6, SLC6A11, TLX3, R3HCC1, FAM170B, CTSH, SIRT1, GALNT15, OLFM1, GRIP1, ALS2, LMOD2, BRSK1, HPGD, PLEKHJ1, ALOX5, GCK, ZNF786,
PGGHG, MOB3A, GPRIN1, NEURL2, KIF1A, RDH13, TCF12, DEFB136, IGF2, A4GALT, ZBTB40, DGAT1, TRIM24, C3orf70, ZNF205, B4GALNT2, TNNI3, NEU2, ECEL1, EVA1B, ASB16, TRIML1, ADD1, ATG7, TJAP1,
MPV17L, SYCN, AFAP1L2, TKTL1, SRL, H6PD, CPT1B, GLDC, SMIM17, LIAT1, SHISA6, TMEM100, GRIN3B, AKAP11, COL6A3, CNOT12, CPNE9, KLHDC7A, ITM2C, TBC1D21, CDC42BPB, TRIM25, CASKIN2, ACP7, HSPA2,
BTBD17, PFN4, TPD52L2, GPR157, CHST11, SNX8, DCUN1D1, ACSM2A, MMP23B, GCAT, LMAN1L, PPIP5K1, ATAT1, GPATCH2, PML, ZCCHC10, A1BG, HK3, APRT, TMEM25, FAM193B, ZNF668, LINGO3, SI, TNFRSF13C,
PHKA1, PLXNB3, FAM229B, SDK2, RASGEF1C, SLC6A6, NUP210, TBC1D4, DPP7, ZNF581, HPD, SBK2, COPS7B, PLAC1, NSUN5, TMC6, GAA, CA6, SLC6A18, STMN3, LILRB2, ARID3A, LFNG, PRR23B, CAMSAP3,
MYH10, ACTA1, CCDC71L, METTL26, GP6, DGKQ, LRP2BP, WDR81, MAPK8IP3, LCN8, LUC7L, ADH5, CPTP, SIRT2, ESPN, IZUMO4, LOXL1, PRCD, SANBR, APOL2, HDGFL2, NRARP, CHRD, FBXO31, GBX2,
TRIB2, ARAP3, FSCN1, KCNH6, FAM149B1, SLC7A10, EFR3B, ARPC5, B3GNT9, HCN2, ATRAID, UBE2E1, DCLK1, PCDHA10, SLC2A6, TNFRSF8, MYO1G, JPH3, FAM221A, KCNT2, GABARAPL2, CIRBP, LILRA1, CDK5R2, SPTBN4,
MADCAM1, CDC42EP4, PLA2G4B, PLEKHG2, PLPPR3, STRADB, MIA3, CRISPLD2, SLC4A3, ASIC3, TMEM14B, TSPEAR, MYLK4, L3MBTL2, SLC75A1, CORT, TBC1D9B, LPCAT3, SLC12A1, LRP8, UGT1A10, HSPBP1, HLF, C8orf74, PPM1E,
CLEC11A, SERTAD2, ARHGAP33, GPR155, MAP3K5, MYZAP, PLXNA1, KRTAP23-1, INF2, NID1, CYP7A1, UNG, TMEM81, SIRPG, ZNF256, EXD3, TBXT, TMEM121, RNF130, PDCD4, AGAP3, KRTAP19-7, CHCHD10, SUSD4, CDHR2,
ELL2, LKAAEAR1, CLTB, DHX40, CCDC106, GMEB2, AQP12B, KAT6A, APC2, FBP1, C1orf159, EGFL7, FBRSL1, TMEM204, CAMK2N2, CEP128, BTBD7, BATF3, GIPC1, RUNDC3A, LARP4B, LMCD1, CAMKK1, RHCE, RAB26,
IGFLR1, FLRT2, FRAT1, SS18L1, MLXIPL, TSPAN8, FAM120A, CROCC, C1orf216, KCNK2, CTNNBIP1, MROH1, KCNQ1, IAPP, SPG7, LAMC2, VCF2, QKI, LGALS13, CKB, CPNE7, MAP3K10, GNMT, NLRP9, HAGH,
SPTBN1, TLE1, NPM3, RPP25, NUDT12, SPRED3, CD22, ATG5, C2orf66, RAET1E, AOX1, NOTUM, CYBA, CENPO, TSPAN11, CCDC166, ADAMTS2, IL9R, SLURP2, EFHD1, PLK5, TBX18, TTC13, SEC14L5, MSX1,
ZSCAN4, SLC25A30, NKAIN4, CLMP, MRGPRX3, CRELD1, KCNK1, STOX2, TMPRSS2, GPSM3, NMNAT3, CCDC27, BTN3A3, ITFG2, LCN6, CABP1, LY6E, RASGEF1A, SSMEM1, ZSCAN16, TCF25, STRC, PCDH9, ABRAXAS1, INMT,
TMEM200C, MORF4L1, ASB6, MAN2B1, TMEM44, GAREM2, ACYP2, CATSPERE, GXYLT2, LOXL3, ZNF7, ENTR1, NADK, PHRF1, LIM2, PCDHGA12, WDR37, SLC35H1, MARK1, LYPD2, HINT2, VIM, ZNF322, UBLCP1, DUSP13B,
CDKN2B, TTYH2, YOD1, ALPG, CHMP4A, CEND1, TBX19, SNTG2, ZWILCH, EML5, DSTYK, SMLR1, C4orf46, DAPK3, SQSTM1, CYB561, DENND3, ZNF552, NOL4L, ZNF436, TRIM10, ARL3, PIGR, TKTL2, DIABLO,
TRIM46, NTMT1, RAMP1, TXNDC16, ZSCAN1, ZNF580, FAM25A, UPK1A, DBH, IER3, KCNK13, SAPCD2, S100A5, TPD52L3, NEIL3, BRWD1, TLE6, SAMD5, SLC34A3, EPN3, ZFAND2B, HTR1D, GPR26, GRAMD4, PRDM12,
ZBTB9, FAM161A, DLL4, DACH1, SPHK1, FCN2, MRFAP1, UBR7, AGXT, MYOM1, SLC29A3, CIDEC, RSAD2, NXNL2, RNF213, PCARE, AGRN, RNF146, RGCC, TYW1, CLTA, TECPR1, RIT2, ZNF667, CFHR1,
HSPG2, UBE3D, ESYT2, RPS6KB1, NUDT14, ARX, LARP1B, SCRG1, NXN, TPST1, MICALL2, DYRK4, PLXDC2, GALNT17, MAPK9, SLC2A10, CLCNKA, SMKR1, ZDHHC14, TTC39B, ASB2, SLC30A3, PRMT2, CAPN12, SENP5,
SFN, GPR158, AP3D1, CSMD3, ZNF512B, PLPP2, ZBTB48, C8orf33, KRT31, SLC68A1, YPEL3, NID2, EGF, IFI27L1, CENPF, TIMP2, FAM194C, CSK, RBPMS2, PLP2, RASL11B, CFAP263, PPP1R14C, KAT2B, PER2,
SNCB, SH2D5, CEMP1, CIBAR2, ADAM8, TMUB2, GOLGA5, TMEM18, PRTN3, GARNL3, SHPRH, ATP5MC2, KIAA0930, KLHDC8A, ATRX, PLIN5, PARP1, LIMD2, GPC6, GLUD1, EDN3, GALR1, SCHIP1, COL5A1, HCFC1R1,
JAG2, CLIC4, MAPK15, USP34, SYNGR2, NOXRED1, DOK4, HEY1, KCNMA1, VAMP3, HS1BP3, GLIPR1L1, PCDHB11, PNPLA4, ATP2B4, GPR101, LCNL1, KIF19, MUC5B, TNFRSF10B, LGI3, ABI2, HCST, DPYSL2, PANK3,
C2, UBE2O, CHRNA4, ATP2C1, GRN, SPMAP2L, ARHGEF38, NAA38, ZFP14, CATSPERQ, KCNH8, MAPK12, TMPRSS9, SMAP1, KLF11, ZIK1, REN, ITPKB, ZNF703, USP17L10, COX6A2, DVL1, HDHD3, ZNF517, ZGLP1,
MT1F, PPDPF, IFNL1, COX6B2, COTL1, LRFN1, RTP1, THRSP, TDG, RABL2B, SOSTDC1, STATH, FAM131C, LAT2, DUSP29, AOC1, CRBN, WDR53, LGALS3BP, CDHR1, CHST12, GPD2, FAM174C, IMPA1, MYNN,
LINGO2, SHISA7, FAM185A, MUL1, ZNF212, SCAMP4, ABI3BP, SMIM29, CXCL1, MDM4, PGAM5, REEP6, PROB1, LCN10, INS, SLC7A9, SCT, TMEM213, TNFRSF18, EIF4H, DKK4, MB21D2, GJC1, KHDRBS1, PALLD,
PSME4, XPC, APOM, ASAP2, CPLX2, SUMF1, STARD13, SRSF9, PACS2, SUMO1, LRRC26, VPS13B, SPOCK2, AP3M1, CUEDC2, TCF3, GRID2IP, CCN2, TNFRSF25, OPTC, ALOX12, ZHX3, TNNT2, IREB2, WNT4,
ZBTB12, EIF3K, KRTAP12-4, CORO2B, ZNF532, UBR3, PROP1, GGT5, PFKP, TRIM16, GRM1, GRIN2B, ATXN2, TYRO3, SLC16A5, ZYG11B, HPCAL1, RAP2A, PDPR, GLRA3, ATXN7L3B, METTL5, MAPKAPK5, FAM171A1, TMEM129,
ACR, METTL21A, BLM, UPK2, COMT, GATD1, PCDHB1, WDR20, C16orf90, SLC29A4, AJAP1, ZNF264, EPHA10, HBM, DOCK3, IGLL1, HPRT1, LRRC14B, MYO18B, TAS2R16, VIL1, CNGA4, PDZD7, HAPLN4, SCRT1,
DIPK1B, MPPED1, MC1R, PIH1D2, CALHM2, POF1B, ADGRB1, ZNRF2, PHF20, ASPSCR1, RNF19A, CLDN6, AMDHD2, HSD3B1, SH3PXD2B, BGN, TMEM50A, RAD23A, ERP29, CEP290, GGACT, TNNT1, GLIS2, SRPK3, BLOC1S4,
KCTD5, KCNJ11, PDCD1LG2, SOX30, PHPT1, IL17RC, DRD4, OSBPL1A, LIX1, TMEM132D, LMAN2, MIIP, UPF3A, IPO5, MLN, SFT2D3, MARVELD2, FMC1, EHD1, ASCL2, CYP3A7, C14orf180, TRAPPC9, PCDHA9, ASB17,
ZNF324B, AGBL1, QRICH2, TPM3, SLC33A2, KRTAP9-6, LRBA, KCNG3, CDKN2AIP, CPXM1, BET1L, DGCR6, TMED1, TMPRSS13, OPN4, CIMIP2A, MAN1A1, TUBA4A, USB1, SERAC1, LAMA5, HNRNPR, PTPN9, SGSM2, FTCD,
SFRP5, ST3GAL1, PADI1, IRF2BPL, GRPR, COL6A2, ZNF750, FAM184A, SSUH2, CYP2C19, CARD14, ZNF865, SH3GLB2, ZNF329, PCM1, JMJD8, MOCOS, TBL1X, FANCD2, STKLD1, IGFALS, ENDOV, LDB1, NHERF4, CHRNA5,
CCNP, HES6, HSD17B1, CEP89, VSTM5, MFSD2B, COLGALT2, MTX1, NLRP8, TARM1, DNAI4, EZH2, HSF5, ARSF, PSMD9, ABCF3, AKR1B15, NUDT3, TRIM5, TMEM92, MUC6, ZNF154, EXOC3L4, CELA3B, RNF186,
FOXO3B, F13A1, NHLRC4, TBL2, FNDC10, PCDHGA11, RALGAPA1, MIB2, TTC38, PEPD, LIMK1, IFT43, LARP6, PHETA1, RAPGEF3, SHANK1, MB, RNF144A, ABHD14A, ZBTB22, A4GNT, FLNA, TMC4, TCAF1, IMPACT,
CSDC2, PGLYRP3, VOPP1, PLIN3, AKR1B10, SLC25A10, ATAD3A, ARHGEF19, RSRC2, GRHL3, PPP1R1A, RINL, RALA, LSM14A, BRPF1, SNORC, HID1, ANKRD31, ISOC2, TRAPPC12, MAP3K6, ALKAL2, KIAA0319L, MAML1, PROC,
EDEM1, GAS1, SKIL, JPT1, RHBDF1, TNFRSF4, ANO3, CAPN2, STRA8, STK3, FGL1, HECTD2, RUFY1, CYB5D1, TPGS1, RHOV, CAMTA1, KCNV1, QRICH1, MAS1L, MYL10, ZMIZ1, CEP170B, MAP7D1, ST14,
ALPK1, ZNF134, DENND5A, LAMP5, HBZ, ISG20, TAF9, DPEP1, MKRN1, ST6GALNAC4, ARID5A, ATP8B3, APBA3, TMEM52, TPSG1, PLA2G12B, TICAM1, NRXN2, TMLHE, TEPSIN, PRND, NT5C, SERPINB1, ABCC9, UCMA,
ELANE, MUC20, PNMA3, FBXO2, TULP4, COL11A2, PIGV, RTN4RL1, GNPAT, ETV3L, KCNT1, PLA2G2A, SLC38A10, LOXL4, LDLR, NOXA1, DIO3, ZNF446, GSTO2, ERCC6L2, SLC13A1, SUCLG2, AMMECR1L, GIP, ZNF550,
C2CD2L, ACOD1, ZNF710, TLCD3A, SIRT3, CARNMT1, HPX, RBMXL2, KIF2A, PRR22, DES, DSCAM, SPTAN1, CRADD, FGF12, GP5, TM7SF3, TMEM250, LEPR, LIPG, RBFA, NCR1, FRAT2, VDAC3, APOOL,
C10orf105, NT5DC3, CALU, PPCS, CNDP2, TTLL10, BRIP1, XTBD1, REXO2, SHROOM1, RAF1, TMEM70, PCDHGC5, CRAMP1, DNAI2, SCARF1, MTA2, SIL1, DOCK8, HSBP1, RAMP3, PLAC8, OTUB1, KMT5B, DNAAF19,
LCN9, PIGZ, LRRN4, ZNF804A, NDUFAF2, SPINK2, ARID4B, KCNG4, SMS, MRPL42, EXOC4, FIBCD1, PROK2, KLF4, VWA1, C6orf89, ZNF747, HS3ST6, RILP, KCNK12, RAB32, ATP2B2, SLC2A7, FXYD1, PXDC1,
FHOD3, PTGER2, CDKL1, VLDLR, POGLUT2, AKAP6, CHRNG, LRAT, EHD4, GPR35, SULF1, ZNF135, NDNF, ENPP7, PHF21B, ITGA7, SLC7A8, DHRS4L2, SH3YL1, EPHB2, NCOR2, FYB1, DUSP8, DGKA, SLC39A3,
GGTLC1, C1QTNF5, ARHGEF5, ETFB, SERPINF2, SLC25A38, ITPR2, PKIG, NEIL2, SLIT2, PPM1L, PRDM5, TMEM216, LUZP1, CBX1, APOC3, APOBEC3C, HTR5A, KLHL10, HHIPL1, SWT1, PPM1D, TMEM234, SLC18A3, PRKCG,
F10, KCNMB4, MYEOV, RGS5, TIMP4, PEX39, FOXL1, TMEM229B, BMPR1B, F12, PRX, ANKRD9, P4HB, UNC5B, REEP5, NPPC, TIRAP, MAGEB2, CCDC9B, LGALS1, AVPR1B, FGFRL1, NPY2R, RAB37, WBP1L,
ARSG, EED, LIPN, ZNF471, PCDHB12, ZNF354C, DNAH11, PRSS53, IGLON5, CA5A, ELF3, ZNF214, LIN54, NEURL1, SPINT1, RASEF, DDX60L, COQ8B, ZBTB46, RAC3, PBX2, ERCC5, PPP1R3B, PTMS, GCGR,
DCBLD1, OXTR, MAT1A, MR1, CGNL1, BRD1, TGM4, AVPI1, ZMYM2, TIAM1, SLC25A19, FLVCR1, PHYKPL, ZNF513, CSRNP3, OTUD5, S1PR3, ZNF416, MYOG, NKX6-2, DUOX1, PTPN18, RASA2, KCNF1, HNRNPF,
LAP3, XPO4, SLC7A7, NCALD, EIF5AL1, ZSCAN18, UBE2QL1, COMTD1, GAB2, MTR, WWP2, P3H4, ELFN1, REG1A, FBXL13, SURF4, FAM20A, SIGLEC11, GRIK2, MYADM, CPLX3, SCAND1, KCTD15, SPINT2, ADCK5,
FCGR2B, NDUFS7, IGF1R, UGGT1, AMZ2, RNF17, CER1, PITPNM1, LAMA4, VAMP1, ZNF124, CEP170, SLC6A19, FOXI1, OMP, CYB5R1, ZNF251, HADHA, CALCRL, CHCHD3, IL15, FURIN, B3GALT2, SHARPIN, GHRL,
SMOX, LCP2, ACRBP, CALCA, GP9, CPLX1, NUDT16L1, TARS3, RALGDS, UBAP2L, SLC5A12, LIPH, TMEM126B, TCEAL8, CHST3, SMYD4, TET1, CAPS, NOVA1, PDIA2, PLAGL1, NAPRT, PANK4, EFNA3, RING1,
CYBC1, PPY, SATB1, PPP1R3C, TK1, PLAC8L1, SPRY4, PTK6, TRIM2, IL11, NRXN3, TSLP, CCDC85C, TRIM60, PSRC1, SLC45A1, SERF2, FLAD1, DPP9, MTMR14, HLA-A, RHOBTB2, IFNA5, GPIHBP1, RMDN3,
NRAP, EIF4EBP2, UGT2B28, PUDP, IDH3G, PTK7, CFAP44, PCDHGA3, CDH23, AKAP9, EXOC2, PRKCZ, RBM20, CIAO2A, VPS13C, IKBIP, DYTN, BOLA3, FBLIM1, HNRNPA2B1, PLEKHM1, NEURL1B, BAZ1B, DAZAP1, CDIN1,
PKIB, LHFPL5, KRTAP19-5, MTA3, LHCGR, ADRA2C, ZBTB34, TULP3, PEAR1, TRAF3IP3, AGPAT4, CAMKK2, ATXN2L, DDI2, NECTIN3, DUXA, PLEKHG5, EPS8L1, LEFTY1, MTCL1, RAB9B, CHMP1B, ENDOD1, KIF2B, PIGY,
UTS2R, ANXA4, PCBP3, DMAC1, FSTL5, LAGE3, NPHP4, BOC, TWIST2, AMELX, MAG, ZBTB37, TATDN2, KEAP1, AASDH, TLL2, AKAP3, DSCAML1, WFDC10B, NR0B1, REXO1, ARID4A, EMC10, CHSY1, NRGN,
IRS2, RIC8A, FANCI, PCSK7, C19orf38, PI16, SLC25A39, IGFBP2, ANKZF1, PLAGL2, SLC38A8, GDPGP1, SP9, RIT1, RIGI, TEDC1, IFNLR1, CZIB, TAX1BP3, ZNF213, TSPAN15, ZFP2, ICA1, NOXO1, AGTRAP,
LACTB, SIDT2, MYOZ3, EMC8, ID2, MPZL3, LARP1, ZAR1L, CHRM1, MFN1, CCN4, BLID, BAIAP3, PLEKHN1, BICDL2, EFCAB12, COQ8A, TOP1MT, WNT7A, FAAP100, COLQ, FOXL2NB, DBNL, FBXL6, RNF2,
MCCC2, NAXD, TCF7L2, NAXE, STC1, SCML4, MFRP, ZXDC, WDR88, TTBK2, STARD10, NYAP2, ATXN3, TNIP2, LRRC75B, MYOT, GREM2, PIP5K1C, PLXNB2, KCTD1, UBTD1, CCDC87, MECP2, CD3E, FAF1,
SASH1, GFOD1, H4C4, LRRC34, VWF, KCNJ9, LHFPL4, MFAP2, SGMS1, CACNA1I, PLEKHA5, NUSAP1, PPM1G, FLT4, C12orf57, LANCL3, FAM171A2, ARID3B, DISP3, TPP1, APOBEC3D, NFAT5, LMBR1, TMEM248, SPSB1,
ZFYVE27, PLOD1, TMEM278, NGLY1, OTOP2, WNT10A, CHAMP1, KNTC1, MAP1A, GDF1, TRIP13, FOXC1, ZFR, AGAP2, SETD2, CCDC137, SCARA3, TRIM42, CIRSR, GP1BA, DNAJB12, H3C7, DCAKD, KRTAP20-2, INO80D,
CKS2, ACMSD, SLC2A5, KRT7, MOK, MFSD11, YBX3, SLC25A4, GABRP, ZNHIT1, GPR171, TMEM109, YIPF3, MELTF, MLLT10, TGFB1, IDI1, CTXN1, LDHA, DDHD1, LIN28B, ARHGEF6, DGKI, HIGD2A, FKBP9,
DDR1, CEACAM6, PIWIL2, SLC19A1, QSOX1, KIAA0513, SYNPO2, MSC, ABCC5, NPDC1, GALR2, DUSP22, MYRIP, P2RY10, SERPINA3, SVBP, RDH5, GREB1, DRP2, INA, MRM3, RET, CIZ1, VWA5A, HTRA3,
EHMT2, MYO16, METTL6, EMILIN1, TOR1AIP1, YTHDF2, ZFP42, SIPA1L1, HAP1, RAB42, FABP2, LGMN, DUSP28, HCAR2, PCDHGB6, MCU, AMT, ZNF837, ICOSLG, NT5C1B, EPHB3, ERCC6L, LYPLA2, CDS2, CBFA2T3,
CHST15, NRBP2, IDH2, WDR86, TP73, DNAAF1, SURF2, WDTC1, PLCG1, ZNF671

Link: https://depmap.org/portal/cell_line/ACH-002278
